protein complex subunit organization (GO:0071822)
Drosophila melanogaster, FlyEnrichr library GO Biological Process 2018

Set type: genes annotated to a Gene Ontology biological process

Genes (19):
- DCTN1-p150 (Dynactin 1, p150 subunit)
- HIP-R (Hsc/Hsp70-interacting protein related)
- YME1L (YME1 like ATPase)
- Afg3l2 (AFG3 like matrix AAA peptidase subunit 2)
- Nup205 (Nucleoporin 205kD)
- Ndc1 (Nuclear division cycle 1)
- Gp210 (Glycoprotein 210 kDa)
- Nup44A (Nucleoporin at 44A)
- asp (abnormal spindle)
- HIP (Hsc/Hsp70-interacting protein)
- Cam (Calmodulin)
- Nup153 (Nucleoporin 153kD)
- Mhc (Myosin heavy chain)
- Lis-1 (Lissencephaly-1)
- cid (centromere identifier)
- Plod (procollagen lysyl hydroxylase)
- Nup93-1 (Nucleoporin 93kD-1)
- Nup54 (Nucleoporin 54kD)
- Nup93-2 (Nucleoporin 93kD-2)
